microRNA set: WICH complex (GO:0090535)
Species: Homo sapiens
Database: miEAA, GO Annotations indirect mature

microRNAs (58):
- hsa-let-7a-2-3p
- hsa-let-7a-5p
- hsa-let-7b-5p
- hsa-let-7c-3p
- hsa-let-7c-5p
- hsa-let-7e-5p
- hsa-let-7f-5p
- hsa-let-7g-3p
- hsa-miR-100-5p
- hsa-miR-101-3p
- hsa-miR-103a-3p
- hsa-miR-107
- hsa-miR-1262
- hsa-miR-144-3p
- hsa-miR-151a-5p
- hsa-miR-16-5p
- hsa-miR-186-5p
- hsa-miR-193b-3p
- hsa-miR-21-5p
- hsa-miR-25-3p
- hsa-miR-30a-5p
- hsa-miR-30b-5p
- hsa-miR-3133
- hsa-miR-3160-3p
- hsa-miR-32-5p
- hsa-miR-363-3p
- hsa-miR-3667-5p
- hsa-miR-367-3p
- hsa-miR-423-3p
- hsa-miR-424-5p
- hsa-miR-4487
- hsa-miR-4511
- hsa-miR-4679
- hsa-miR-4701-3p
- hsa-miR-4793-3p
- hsa-miR-493-5p
- hsa-miR-500a-3p
- hsa-miR-505-5p
- hsa-miR-508-5p
- hsa-miR-542-3p
- hsa-miR-558
- hsa-miR-606
- hsa-miR-6512-3p
- hsa-miR-661
- hsa-miR-6720-5p
- hsa-miR-6736-5p
- hsa-miR-6742-3p
- hsa-miR-6776-5p
- hsa-miR-6849-3p
- hsa-miR-766-3p
- hsa-miR-767-5p
- hsa-miR-7703
- hsa-miR-8070
- hsa-miR-877-3p
- hsa-miR-92a-3p
- hsa-miR-92b-3p
- hsa-miR-99a-5p
- hsa-miR-99b-5p
